Organism: Homo sapiens
Source: Gene Ontology annotations
Aspect: biological process
Evidence codes: IDA direct assay; IEA electronic annotation; ISS sequence or structural similarity

Genes annotated directly (6):
- UROS (uroporphyrinogen III synthase): involved in, IEA
- GSTO1 (glutathione S-transferase omega 1): involved in, IDA PMID:11511179
- MKNK2 (MAPK interacting serine/threonine kinase 2): involved in, IDA PMID:18299328
- DDX3X (DEAD-box helicase 3 X-linked): involved in, IDA PMID:21883093
- GSTO2 (glutathione S-transferase omega 2): involved in, IDA PMID:15970797
- PPIF (peptidylprolyl isomerase F): involved in, ISS; IEA

Further genes annotated to more specific terms (9):
DAXX, DHX36, HNRNPA1, HSF1, MAPK13, SLC38A2, VCP, ZC3H12A, ZFAND1

GO term: cellular response to arsenic-containing substance
Any process that results in a change in state or activity of a cell (in terms of movement, secretion, enzyme production, gene expression, etc.) as a result of an arsenic stimulus from compounds containing arsenic, including arsenates, arsenites, and arsenides.
Identifier: GO:0071243
Synonyms: cellular response to arsenic
Parent terms: is a response to arsenic-containing substance; is a cellular response to chemical stimulus
Child terms with annotated genes: cellular response to arsenite(3-) (1); cellular response to arsenite ion (3); cellular response to sodium arsenite (5)
